microRNA set: POT1
Species: Homo sapiens
Database: miEAA, NPInter mature

microRNAs (49):
hsa-miR-649, hsa-miR-324-3p, hsa-miR-3129-5p, hsa-miR-199a-5p, hsa-miR-4330, hsa-miR-330-3p, hsa-miR-199b-5p, hsa-miR-3133, hsa-miR-185-3p, hsa-miR-548k, hsa-miR-4256, hsa-miR-548j-5p, hsa-miR-4254, hsa-miR-429, hsa-miR-570-3p, hsa-miR-340-5p, hsa-miR-548d-3p, hsa-miR-218-1-3p, hsa-miR-144-3p, hsa-miR-216a-3p, hsa-miR-1183, hsa-miR-4306, hsa-miR-3681-3p, hsa-miR-200b-5p, hsa-miR-590-3p,
hsa-miR-562, hsa-miR-548h-5p, hsa-miR-548b-3p, hsa-miR-96-3p, hsa-miR-758-3p, hsa-miR-186-3p, hsa-miR-539-5p, hsa-miR-548c-3p, hsa-miR-200c-3p, hsa-miR-125b-2-3p, hsa-miR-216b-5p, hsa-miR-21-3p, hsa-miR-522-3p, hsa-miR-548i, hsa-miR-548w, hsa-miR-520f-3p, hsa-miR-548a-5p, hsa-miR-3121-3p, hsa-miR-3137, hsa-miR-3148, hsa-miR-224-3p, hsa-miR-3065-3p, hsa-miR-3192-5p, hsa-miR-891b
